# exocrine pancreatic insufficiency

Organism: Rattus norvegicus
Source: Rat Genome Database disease ontology annotations
Evidence codes: IEP expression pattern; ISO sequence orthology

A pancreas disease that is characterized by the inability of the exocrine pancreas to produce and secrete an adequate amount of digestive enzymes into the small intestine.

Genes annotated directly (17):
- Aire (autoimmune regulator): ISO from ClinVar PMID:25741868
- Bptf (bromodomain PHD finger transcription factor): ISO from ClinVar PMID:28942966
- Cdc45 (cell division cycle 45): ISO from ClinVar PMID:28492532
- Cela3b (chymotrypsin like elastase 3B): ISO from CTD PMID:14687815
- Cftr (CF transmembrane conductance regulator): ISO from ClinVar PMID:10077727; ISO PMID:28756021; ISO PMID:29635781; 1 more | onset, ISO PMID:8535440
- Ctla4 (cytotoxic T-lymphocyte-associated protein 4): ISO from ClinVar PMID:27908448
- Efl1 (elongation factor like GTPase 1): ISO from ClinVar PMID:25741868
- Ep300 (EP300 lysine acetyltransferase): ISO from ClinVar PMID:25741868
- Lrba (LPS responsive beige-like anchor protein): ISO from ClinVar PMID:25741868
- Mtor (mechanistic target of rapamycin kinase): ISO from CTD PMID:29384525
- Neurog3 (neurogenin 3): ISO from ClinVar PMID:25741868
- Sbds (Sbds, ribosome maturation factor): ISO from ClinVar PMID:12496757
- Si (sucrase-isomaltase): IEP PMID:3114740
- Slc12a2 (solute carrier family 12 member 2): ISO from ClinVar
- Slc6a14 (solute carrier family 6 member 14): ISO PMID:28756021
- Slc9a3 (solute carrier family 9 member A3): ISO PMID:29635781
- Tmem70 (transmembrane protein 70): ISO from ClinVar PMID:25741868

Further genes annotated to more specific terms (7):
- Cox4i2 (cytochrome c oxidase subunit 4i2)
- Dnajc21 (DnaJ heat shock protein family (Hsp40) member C21)
- Serpini2 (serpin family I member 2)
- Srp19 (signal recognition particle 19)
- Srp54a (signal recognition particle 54A)
- Ubr1 (ubiquitin protein ligase E3 component n-recognin 1)
- Wac (WW domain containing adaptor with coiled-coil)

Identifier: DOID:13316
Synonyms: EPI; exocrine pancreatic insufficiencies; pancreatic insufficiencies; pancreatic insufficiency
Parent terms: is a pancreas disease
Child terms with annotated genes: Shwachman-Diamond syndrome (7); Johanson-Blizzard syndrome (1); Combined Exocrine Pancreatic Insufficiency (1); Exocrine Pancreatic Insufficiency, Dyserythropoietic Anemia, and Calvarial Hyperostosis (1); Shwachman-Diamond Syndrome 2 (1)
